organism toxic chemical response variant
Caenorhabditis elegans, WormBase phenotype annotations

Animals exhibit variations in their response to a specific toxic chemical compared to that observed in control animals.

Identifier: WBPhenotype:0001379
Parent terms: is a chemical response variant
Child terms with annotated genes: bleach response variant (11)

Genes whose perturbation gives this phenotype (14):
- aip-1 (AN1-type domain-containing protein): (RNAi) WBPaper00004641
- smf-2 (NRAMP-like transporter smf-2): (allele) WBPaper00044243
- vha-10 (putative V-type proton ATPase subunit G): (RNAi) WBPaper00026649
- lrk-1 (Leucine-rich repeat serine/threonine-protein kinase 1): (RNAi) WBPaper00031573; (RNAi) WBPaper00034758
- skn-1 (BZIP domain-containing protein;Protein skinhead-1): (RNAi) WBPaper00037612; (RNAi) WBPaper00039878
- bre-2 (Beta-1,3-galactosyltransferase bre-2;Hexosyltransferase): (allele) WBPaper00034766
- mdt-15 (Mediator of RNA polymerase II transcription subunit 15): (RNAi) WBPaper00031850
- bre-5 (Beta-1,3-galactosyltransferase bre-5;Hexosyltransferase): (allele) WBPaper00034766
- pmk-1 (Mitogen-activated protein kinase pmk-1): (RNAi) WBPaper00035592
- pcs-1 (Glutathione gamma-glutamylcysteinyltransferase): (allele) WBPaper00044243
- sek-1 (Dual specificity mitogen-activated protein kinase kinase sek-1): (RNAi) WBPaper00035592
- bre-4 (Beta-1,4-N-acetylgalactosaminyltransferase bre-4): (allele) WBPaper00034766
- mop-25.3 (MO25-like protein 3): (RNAi) WBPaper00034758
- lec-8 (putative galaptin lec-8): (allele) WBPaper00034766

Further genes annotated to more specific terms (11):
- 21ur-15611 (ncRNA)
- 21ur-8828 (ncRNA)
- ain-2 (ALG-1)
- bah-1 (Glycosyltransferase family 92 protein)
- bus-16
- bus-17 (Hexosyltransferase)
- bus-18 (Lysophosphatidylinositol acyltransferase 10)
- bus-19 (VTT domain-containing protein)
- bus-8B (Alpha-1,3/1,6-mannosyltransferase ALG2)
- glf-1 (Amine oxidase domain-containing protein)
- ptps-1 (Putative 6-pyruvoyl tetrahydrobiopterin synthase)
